# LRRC1

Organism: Homo sapiens
Source: miEAA, NPInter mature

microRNAs (34):
- hsa-miR-1323
- hsa-miR-362-3p
- hsa-miR-548o-3p
- hsa-miR-134-5p
- hsa-miR-187-3p
- hsa-miR-198
- hsa-miR-3065-3p
- hsa-miR-27b-3p
- hsa-miR-4305
- hsa-miR-432-3p
- hsa-miR-150-3p
- hsa-miR-125b-2-3p
- hsa-miR-27a-3p
- hsa-miR-3180-3p
- hsa-miR-551b-3p
- hsa-miR-1270
- hsa-miR-421
- hsa-miR-3118
- hsa-miR-329-3p
- hsa-miR-1278
- hsa-miR-128-3p
- hsa-miR-107
- hsa-miR-103a-2-5p
- hsa-miR-516b-3p
- hsa-miR-3120-3p
- hsa-miR-620
- hsa-miR-335-3p
- hsa-miR-539-5p
- hsa-miR-890
- hsa-miR-570-3p
- hsa-miR-338-3p
- hsa-miR-384
- hsa-miR-578
- hsa-miR-513a-3p
